microRNA set: Plcd3
Species: Mus musculus
Database: miEAA, NPInter mature

microRNAs (3):
mmu-miR-370-3p, mmu-miR-677-5p, mmu-miR-93-3p
